# sex determination

Organism: Macaca mulatta
Source: Gene Ontology annotations
Aspect: biological process
Evidence codes: IBA biological aspect of ancestor; IEA electronic annotation

Any process that establishes and transmits the specification of sexual status of an individual organism.

Genes annotated directly (1):
- NR0B1 (nuclear receptor subfamily 0 group B member 1): involved in, IBA

Genes annotated directly: involved in, IEA (4):
CITED2 NR5A1 SOX3 WT1

Further genes annotated to more specific terms (4):
SIX4, SOX9, SRY, WNT4

Identifier: GO:0007530
Parent terms: is a developmental process involved in reproduction
Child terms with annotated genes: primary sex determination (1); germ-line sex determination (1); female sex determination (1); male sex determination (4)
